# L-arginine biosynthetic process

Organism: Rattus norvegicus
Source: Gene Ontology annotations
Aspect: biological process
Evidence codes: IBA biological aspect of ancestor; IDA direct assay; IEA electronic annotation; IMP mutant phenotype; ISO sequence orthology; ISS sequence or structural similarity; NAS non-traceable author statement

The chemical reactions and pathways resulting in the formation of arginine, 2-amino-5-(carbamimidamido)pentanoic acid.

Genes annotated directly (4):
- Asl (argininosuccinate lyase): involved in, NAS PMID:2789519; IDA PMID:8586639; IEA; ISS; 2 more
- Ass1 (argininosuccinate synthase 1): involved in, IDA PMID:12470967; IMP PMID:19491403; IEA; IBA; 1 more
- Nags (N-acetylglutamate synthase): involved in, IBA; IEA
- Otc (ornithine transcarbamylase): involved in, IBA

Identifier: GO:0006526
Synonyms: arginine anabolism; arginine biosynthesis; arginine formation; arginine synthesis
Parent terms: is a arginine metabolic process; is a glutamate family amino acid biosynthetic process
